biomineral tissue development (GO:0031214)
Danio rerio, FishEnrichr library GO Biological Process GeneRIF Predicted zscore

Set type: genes predicted for the term from their co-expression with genes already linked to it

Genes (55):
- mmachc (metabolism of cobalamin associated C)
- hcrt (hypocretin neuropeptide precursor)
- sparc (secreted protein, acidic, cysteine-rich (osteonectin))
- tm4sf4 (transmembrane 4 L six family member 4)
- tbxta (T-box transcription factor Ta)
- agr2 (anterior gradient 2)
- igfbp3 (insulin like growth factor binding protein 3)
- tm4sf5 (transmembrane 4 L six family member 5)
- egf (epidermal growth factor)
- med10 (mediator complex subunit 10)
- shhb (sonic hedgehog signaling molecule b)
- snw1 (SNW domain containing 1)
- bmp2b (bone morphogenetic protein 2b)
- fgf19 (fibroblast growth factor 19)
- prp
- mespba (mesoderm posterior ba)
- col10a1a (collagen, type X, alpha 1a)
- fzd8a (frizzled class receptor 8a)
- avpr1aa (arginine vasopressin receptor 1Aa)
- cxcr2 (C-X-C motif chemokine receptor 2)
- pax3b (paired box 3b)
- pax4 (paired box 4)
- bmp7a (bone morphogenetic protein 7a)
- cyp3a65 (cytochrome P450, family 3, subfamily A, polypeptide 65)
- entpd5a (ectonucleoside triphosphate diphosphohydrolase 5a)
- smad9 (SMAD family member 9)
- col9a1b (collagen, type IX, alpha 1b)
- crabp2a (cellular retinoic acid binding protein 2, a)
- scube1 (signal peptide, CUB domain, EGF-like 1)
- cdx1a (caudal type homeobox 1a)
- ush1c (Usher syndrome 1C)
- cyp19a1a (cytochrome P450 family 19 subfamily A member 1a)
- asah2 (N-acylsphingosine amidohydrolase 2)
- bmp2a (bone morphogenetic protein 2a)
- mkxa (mohawk homeobox a)
- LOC100149700
- bmper (BMP binding endothelial regulator)
- ifng1r (interferon gamma related)
- abcc6a (ATP binding cassette subfamily C member 6a)
- fgfr3 (fibroblast growth factor receptor 3)
- fgf23 (fibroblast growth factor 23)
- wnt16 (wingless-type MMTV integration site family, member 16)
- mboat4 (membrane bound O-acyltransferase domain containing 4)
- ifitm5 (interferon induced transmembrane protein 5)
- rasl11b (RAS-like, family 11, member B)
- pth1b (parathyroid hormone 1b)
- cd36 (CD36 molecule (CD36 blood group))
- her7 (hairy and enhancer of split related-7)
- cxcl11.8 (C-X-C motif chemokine ligand 11, tandem duplicate 8)
- bmp3 (bone morphogenetic protein 3)
- aicda (activation induced cytidine deaminase)
- pax1b (paired box 1b)
- sema3d (sema domain, immunoglobulin domain (Ig), short basic domain, secreted, (semaphorin) 3D)
- nkx3-2 (NK3 homeobox 2)
- ihhb (Indian hedgehog signaling molecule b)
